GO term: oviduct development
Species: Sus scrofa
Database: Gene Ontology annotations
Description: The reproductive developmental process whose specific outcome is the progression of an oviduct over time, from its formation to the mature structure. An oviduct is a tube through which an ova passes from the ovary to the uterus, or from the ovary to the outside of the organism.
Identifier: GO:0060066
Parent terms: is a tube development; is a reproductive structure development; is a animal gross anatomical part developmental process
Child terms with annotated genes: oviduct epithelium development (1)
Aspect: biological process
Evidence codes: IEA electronic annotation

Genes annotated directly (2):
- WNT7A (Wnt family member 7A): involved in, IEA
- LHX1 (LIM homeobox 1): involved in, IEA
